Organism: Aspergillus nidulans FGSC A4
Source: Gene Ontology annotations
Aspect: molecular function
Evidence codes: IBA biological aspect of ancestor; IMP mutant phenotype

Genes annotated directly (1):
- cysA: enables, IMP PMID:4610342; IBA

GO term: L-serine O-acetyltransferase activity
Catalysis of the reaction: L-serine + acetyl-CoA = O-acetyl-L-serine + CoA.
Identifier: GO:0009001
Parent terms: is a serine O-acyltransferase activity; is a O-acetyltransferase activity; is a amino acid acyltransferase activity
